synaptonemal complex (GO:0000795)
Caenorhabditis elegans, WormEnrichr library GO Cellular Component GeneRIF Predicted zscore

Set type: genes predicted for the term from their co-expression with genes already linked to it

Genes (200):
abi-1, alg-5, ani-2, ari-1.4, asfl-1, asps-1, atx-3, B0261.7, bath-15, bath-2, bath-30, C06A5.8, C08F8.3, C13G5.2, C16C8.12, C17G10.1, C27D9.1, C28A5.1, C30G12.6, C50B6.3, C50E3.5, C55B7.11, cas-2, cdc-25.1, cec-10,
cep-1, cey-3, chl-1, cpb-3, cpg-4, cyb-2.2, D1044.6, deps-1, dgtr-1, dna-2, dsb-2, dscc-1, duo-1, duo-3, egc-2, egg-3, exo-1, exo-3, F07H5.10, F26G1.1, F30F8.1, F35G12.5, F46B6.5, F52C6.2, F52C6.3,
F55A11.4, F56C9.6, F59A3.12, fbxa-206, fem-3, fsn-1, gei-14, gla-3, gld-3, gldi-5, glh-2, glh-3, glp-1, gyg-2, H04D03.2, H31G24.3, har-2, hcp-4, herd-1, heri-1, him-3, hira-1, hop-1, hpo-40, hpr-17,
hrpk-2, htp-3, icp-1, ima-1, ima-2, immt-2, ints-2, ints-7, inx-14, inx-22, K09E3.7, K11H3.4, K12D12.5, klc-1, klp-19, let-99, lotr-1, M01F1.8, mbtr-1, meg-4, memi-1, memi-2, memi-3, mex-5, mex-6,
mina-1, mip-1, mip-2, mre-11, msh-2, msh-6, mut-7, nefr-1, nemp-1, nop-1, nos-1, ntl-2.2, oma-2, oops-1, orc-1, orc-4, pash-1, pgap-1, pgl-2, pid-3, pid-4, pid-5, plk-1, plk-2, pold-1,
polq-1, puf-11, puf-5, puf-6, puf-8, R06C7.2, R07B7.2, R119.1, rad-51, rad-54.L, rcor-1, rev-3, rga-3, rmh-1, rnp-8, rpap-2, rtel-1, samp-1, scc-1, sdha-2, sep-1, set-24, skr-17, slfl-3, smc-5,
smc-6, snpc-1.2, snpc-4, spd-2, spn-4, such-1, sun-1, swah-1, syp-4, syp-5, T05F1.2, T07C4.3, T12C9.7, T13F2.6, T22D1.5, T24D1.2, T26A5.2, tbp-1, tcab-1, tdpt-1, trcs-1, usip-1, W02D9.4, W03C9.2, W05F2.6,
W06B4.1, wago-1, wago-4, wdr-5.3, wee-1.3, wrn-1, xnd-1, xpf-1, Y110A7A.15, Y18D10A.11, Y37H2A.18, Y43E12A.3, Y47G6A.25, ythc-2, ZC317.7, zhp-4, zif-1, zim-3, zipt-7.1, ZK616.5, ZK973.1, ztf-1, ztf-8, zwl-1, zyg-11
